Organism: Homo sapiens
Source: Probes & Drugs

Targets (8):
- ALDH1A1 (aldehyde dehydrogenase 1 family member A1): biochemical pActivity 4.62
- CHRM2 (cholinergic receptor muscarinic 2): biochemical pActivity 7.96
- KDM4E (lysine demethylase 4E): biochemical pActivity 4.5
- POLB (DNA polymerase beta): biochemical pActivity 4.05
- RAD52 (RAD52 DNA repair protein): biochemical pActivity 5.11
- SLC18A3 (solute carrier family 18 member A3): biochemical pActivity 7.92
- SLC44A1 (solute carrier family 44 member 1): inhibitor
- SLC5A7 (solute carrier family 5 member 7): inhibitor; biochemical pActivity 7.5

Compound: HEMICHOLINIUM-3
